Organism: Homo sapiens
Source: ChEA3, ARCHS4 co-expression library
Content: the 300 genes whose expression follows the factor's most closely across public RNA-seq samples

Co-expressed genes (300):
FOSL2, IQGAP1, AHNAK, FNDC3B, NOTCH2, MCL1, ATP13A3, CAST, NFKBIZ, ESYT2, MYOF, BACH1, TGFBR2, MBNL1, ETS2, CYBB, CRYBG1, ATP11B, TLR4, ZDHHC20, UTRN, ATL3, PTGS2, GNS, TRIP12,
ITGAV, SMCR8, IL1R1, CD300E, EMILIN2, ITPRIPL2, APOL6, SLK, LNPEP, TIPARP, NUFIP2, PPP1R15B, MED13L, IL6ST, PICALM, TLN1, IRAK3, MDFIC, NFAT5, ERAP1, BHLHE40, DPYD, CD44, NIBAN2, MYH9,
SGMS2, IL13RA1, RNF169, KCTD12, OSMR, CYP1B1, MPEG1, CYBRD1, ANTXR2, HIF1A, LHFPL2, HLA-DPA1, SLFN5, AKAP13, CSRNP1, SERTAD2, GLIPR1, H6PD, KLF6, TNS3, ADAM9, CTSH, HLA-DRA, CPD, PLXDC2,
AGFG1, DMXL2, CAPN2, KLF5, KDM2A, ANO6, NR3C1, FPR3, ANXA1, MBD2, NFKBIA, LRP1, DOCK10, ELF4, TBC1D2B, ARHGAP31, AFF1, EMP1, LAMP1, ARFGEF2, PARP14, ERBIN, MAN2B1, PTBP3, UHMK1,
PLCG2, KLF4, RPS6KA3, CTSS, FCGR2C, MACF1, MSN, PPTC7, SMG1, CD302, AFF4, DOCK2, FAM120A, EFR3A, HIPK3, DNAJC13, SP1, SEMA3C, LYZ, ZNFX1, ACSL4, APLP2, PPP1R15A, TGOLN2, IFFO2,
DRAM1, SRGN, FBN1, RBMS1, MED13, LPP, NEK7, MAP3K2, PURB, SETX, SNX18, TACC1, CD93, TRAM1, MYO9B, SYNE3, SMG1P1, NRP1, SNRPN, SLC7A11, CFH, GNG12, FAM91A1, BLTP2, VPS13D,
NT5E, KHNYN, CSGALNACT2, CCR1, OSBPL8, NAMPT, BIRC6, ZDHHC5, ACTR2, LMO7, CFLAR, RIC1, SLC34A2, CD68, STAT6, ATP5PO, PLXNB2, DSE, RRBP1, ERRFI1, ICAM1, LATS2, EHBP1L1, CTSZ, NDUFS5,
TFEC, CDC50A, SLC30A1, TMED5, HLA-DQB1, ZNRF2, KDM7A, HLA-DRB1, TPM4, MYO1E, TRIM25, CREG1, STAT3, EHD4, COXFA4, ELK4, EPAS1, IGF2R, ITPRID2, RNF19B, RAPGEF1, ADAM17, WDR26, HLA-DPB1, PFKFB3,
RREB1, SOCS3, VPS13C, MMP14, TLR2, BEX3, PCNX1, FLNA, SLC38A2, CD109, MYADM, ACTR3, TNFAIP3, PRDX2, OGFRL1, THBD, COL14A1, NFE2L2, LRRFIP1, SUMO2, ITGB1, CMTM6, DDX3X, DDX60L, KIF13A,
CD55, USP12, KLF13, NLRP3, FKBP3, SLC39A8, PTPRE, PARP4, ATP5MC2, ETV3, TM9SF3, SERPINB8, DENND4C, ATP8B1, ATP8B4, NOTCH2NLA, NCOA7, ITGA2, MAML2, KLF9, EDEM1, REL, PTPRJ, ST3GAL1, PRRX1,
LCP2, PALM2AKAP2, SETD7, MPZL2, EMB, SAMHD1, PEBP1, HMCN1, FURIN, SLC12A6, SMG1P3, STEAP4, FGL2, ANKRD28, ITSN2, ALCAM, TMOD3, SALL2, EFCAB14, EHF, SNRPC, HECTD1, YWHAE, ELF1, TNIP1,
MARCKSL1, ABCC1, GPNMB, IL10RA, ADGRF5, ATXN1, ZEB2, SNRPF, LACC1, ATP5IF1, MYO1B, MET, POLR2I, CUTA, SDC4, PSAP, ZFP91, PRKAA1, ADCY7, MS4A6A, ABI3BP, NDUFB11, CEMIP2, TMEM131, USP53

Transcription factor: AHR (aryl hydrocarbon receptor)
